CHEMBL567139
Homo sapiens, DSigDB

Evidence: Therapeutic Target Database

Inhibitor (4):
CA12, CA14, CA6, CA4
